microRNA set: AUGACUG
Species: Mus musculus
Database: miEAA, miRBase Seed family mature

microRNAs (1):
- mmu-miR-468-3p
